# ZNF217 (zinc finger protein 217) (part 1 of 3)

Organism: Homo sapiens
Source: GTRD 20.06
Method: at least one ChIP-seq meta-cluster of the factor in the promoter, -1000 to +100 bp from the transcription start site

Bound genes (7338):
AAAS, AADACP1, AAGAB, AAK1, AAMDC, AAMP, AANAT, AAR2, AARS2, AARSD1, AASDHPPT, AATBC, AATF, ABCA17P, ABCA3, ABCB8, ABCC3, ABCC5, ABCC5-AS1, ABCF2, ABHD12, ABHD12B, ABHD18, ABHD2, ABHD5,
ABI2, ABLIM1, ABLIM2, ABRAXAS2, ABT1, ABTB3, AC002310.2, AC002310.4, AC002470.1, AC003991.1, AC004241.4, AC004584.1, AC004771.4, AC004803.1, AC004908.2, AC004975.2, AC005256.1, AC005324.5, AC005342.1, AC005523.1, AC005696.1, AC005703.1, AC005779.2, AC005786.2, AC005908.2,
AC005920.1, AC005972.1, AC005972.3, AC006026.3, AC006213.2, AC006238.1, AC006449.6, AC006483.2, AC007029.1, AC007106.1, AC007250.1, AC007405.3, AC007656.2, AC007834.1, AC007849.1, AC007881.3, AC007950.2, AC007991.3, AC007998.4, AC008115.3, AC008280.3, AC008406.3, AC008438.2, AC008572.1, AC008608.2,
AC008686.1, AC008735.2, AC008738.1, AC008764.5, AC008875.1, AC008897.2, AC009041.1, AC009088.3, AC009093.4, AC009097.4, AC009133.2, AC009133.4, AC009163.7, AC009403.2, AC009509.2, AC009522.1, AC009812.1, AC009961.1, AC010201.1, AC010319.3, AC010325.2, AC010327.5, AC010336.2, AC010542.2, AC010761.2,
AC010976.1, AC010997.3, AC011445.2, AC011450.1, AC011498.1, AC011773.1, AC012306.2, AC012313.7, AC012313.9, AC012317.1, AC012358.3, AC012368.2, AC012485.1, AC013451.2, AC013565.3, AC015726.2, AC015795.1, AC015802.4, AC015849.2, AC015878.2, AC016027.1, AC016831.1, AC018690.1, AC019131.1, AC019254.1,
AC020659.2, AC020743.3, AC020910.5, AC020922.4, AC022098.4, AC022154.1, AC022182.1, AC022364.1, AC022509.4, AC023509.3, AC025048.1, AC025280.1, AC025287.2, AC026191.1, AC026803.2, AC027237.4, AC027277.2, AC027307.1, AC027644.3, AC027801.1, AC034102.3, AC044849.1, AC048341.2, AC051619.8, AC053503.5,
AC067751.1, AC067930.1, AC068205.2, AC068473.5, AC068724.1, AC068831.6, AC073314.1, AC073508.3, AC073651.1, AC073896.4, AC073957.1, AC074050.2, AC078846.1, AC078880.1, AC078909.1, AC078929.1, AC079209.2, AC079949.1, AC079949.2, AC080013.5, AC083880.1, AC084018.1, AC087276.2, AC087388.1, AC087521.3,
AC087623.2, AC087749.2, AC090260.1, AC090607.5, AC090844.2, AC091271.1, AC091820.2, AC092068.1, AC092112.1, AC092142.2, AC092431.1, AC092567.1, AC092634.4, AC092720.1, AC092941.2, AC092944.1, AC093249.2, AC093424.1, AC093904.1, AC096677.2, AC096920.1, AC097372.1, AC097532.2, AC098614.1, AC098850.2,
AC099508.1, AC099524.1, AC099541.1, AC100778.3, AC103724.3, AC103952.1, AC104123.1, AC104472.1, AC104521.1, AC104534.1, AC104564.4, AC104662.2, AC104823.1, AC105137.2, AC105219.2, AC110769.2, AC112220.2, AC114271.1, AC114488.3, AC114776.1, AC114803.1, AC114956.1, AC114956.3, AC115618.1, AC116021.1,
AC116025.2, AC117394.2, AC118553.1, AC119427.1, AC121338.2, AC121757.1, AC123595.2, AC124067.4, AC125494.1, AC125603.1, AC125611.3, AC126696.1, AC127002.2, AC128687.2, AC133550.3, AC134349.1, AC134682.1, AC134772.1, AC135048.3, AC135050.5, AC140725.1, AC142472.1, AC144450.1, AC144836.1, AC145285.3,
AC211433.2, AC245014.1, AC245014.3, AC245140.2, AC246785.3, ACAA1, ACAD8, ACADM, ACADSB, ACADVL, ACBD4, ACBD5, ACCS, ACE2, ACE2-DT, ACER1, ACLY, ACO2, ACOT13, ACOT7, ACOT8, ACOX1, ACOX2, ACOX3, ACOXL-AS1,
ACP1, ACP2, ACP6, ACSM1, ACTA2-AS1, ACTG1P25, ACTMAP, ACTN1, ACTN1-DT, ACTR1A, ACTR2, ACTR3, ACTR3B, ACTR3C, ACVR1, AD000671.3, ADAM15, ADAM17, ADAM22, ADAM32, ADAMTS17, ADAMTS7P4, ADAMTSL5, ADAP2, ADAR,
ADARB1, ADAT1, ADAT2, ADAT3, ADCK1, ADCY1, ADCY7, ADD3, ADGRE2, ADGRE5, ADGRF4, ADGRG6, ADGRL1, ADGRV1, ADIPOQ, ADIPOR1, ADIPOR2, ADK, ADNP, ADNP2, ADO, ADPRHL1, ADPRS, ADRM1, ADSL,
ADSS1, ADSS2, AEN, AF129408.1, AF230666.1, AFAP1, AFAP1L1, AFG1L, AFG3L1P, AFTPH, AGAP3, AGBL2, AGBL3, AGBL5, AGGF1, AGK, AGK-DT, AGPS, AGRN, AHCTF1, AHCY, AHCYL1, AHCYL2, AHNAK, AHR,
AHSA1, AHSA2P, AIDA, AIFM1, AIMP1, AIMP2, AIRIM, AJUBA, AKAP11, AKAP13, AKAP17A, AKAP3, AKAP7, AKAP8, AKAP8L, AKAP9, AKIRIN1, AKIRIN2, AKNAD1, AKR1B15, AKT1, AKT1S1, AKTIP, AL008635.1, AL021578.1,
AL023693.1, AL031056.1, AL031665.2, AL033528.2, AL034428.1, AL035427.1, AL049840.4, AL080317.1, AL109614.1, AL118558.3, AL121790.2, AL133551.1, AL135905.1, AL136131.3, AL136301.1, AL136982.7, AL137856.1, AL138760.1, AL138966.2, AL139288.1, AL139807.1, AL157904.1, AL158151.3, AL160004.1, AL160291.1,
AL160411.1, AL161640.1, AL161669.1, AL161772.1, AL161937.1, AL162171.1, AL162258.2, AL162591.2, AL353651.1, AL353708.1, AL353708.3, AL355803.1, AL356019.1, AL356488.2, AL356859.1, AL357033.3, AL357140.2, AL357314.1, AL358790.1, AL358933.1, AL359182.1, AL359636.2, AL359710.1, AL365356.4, AL365436.2,
AL450992.1, AL451042.1, AL512604.3, AL512625.2, AL513314.1, AL589990.1, AL590714.1, AL592071.1, AL645608.1, AL662844.4, AL663074.1, AL672277.1, AL691403.2, ALDH18A1, ALDH1A2, ALDH1L1, ALDH3A1, ALDH3A2, ALDH3B1, ALDH3B2, ALDH6A1, ALDH7A1, ALG1, ALG10, ALG10B,
ALG13, ALG14, ALG1L9P, ALG2, ALG3, ALG5, ALG8, ALG9, ALKBH1, ALKBH2, ALKBH3, ALKBH3-AS1, ALKBH4, ALKBH6, ALKBH7, ALKBH8, ALOX12B, ALPL, AMBRA1, AMD1, AMDHD1, AMER1, AMMECR1L, AMN1, AMN1-AS1,
AMOTL2, AMPD2, AMZ2P1, ANAPC13, ANAPC15, ANAPC2, ANAPC5, ANGEL2, ANGPTL4, ANK2, ANK3, ANKEF1, ANKIB1, ANKK1, ANKMY1, ANKMY2, ANKRD11, ANKRD12, ANKRD13A, ANKRD13B, ANKRD17, ANKRD17-DT, ANKRD19P, ANKRD22, ANKRD24,
ANKRD36BP2, ANKRD40, ANKRD40CL, ANKRD50, ANKRD52, ANKRD53, ANKS4B, ANKS6, ANKZF1, ANLN, ANO10, ANO8, ANP32A, ANTKMT, ANTXR2, ANXA2R-AS1, ANXA4, ANXA9, AOPEP, AOX1, AP000347.2, AP000781.1, AP001062.2, AP001107.3, AP001107.5,
AP001160.2, AP001267.2, AP001267.4, AP001437.1, AP003064.1, AP003419.2, AP005131.2, AP005329.3, AP005432.2, AP006748.1, AP1AR, AP1G1, AP1M1, AP1M2, AP2A2, AP2B1, AP2M1, AP2S1, AP3B1, AP3M2, AP3S2, AP4M1, APAF1, APBA3, APBB2,
APBB3, APC2, APEH, APEX1, APEX2, APH1A, API5, APIP, APLF, APMAP, APOBEC3B, APOLD1, APOO, APPL2, APRT, APTX, AQP6, AQR, ARAF, ARAP1, ARAP2, AREG, AREL1, ARF6, ARFGAP1,
ARFGEF2, ARFIP1, ARFIP2, ARHGAP1, ARHGAP17, ARHGAP19, ARHGAP19-SLIT1, ARHGAP21, ARHGAP22, ARHGAP24, ARHGAP27, ARHGAP27P1-BPTFP1-KPNA2P3, ARHGAP32, ARHGAP42, ARHGAP44, ARHGAP5, ARHGDIA, ARHGEF1, ARHGEF12, ARHGEF17, ARHGEF37, ARHGEF4, ARID1A, ARID1B, ARID3A,
ARID3B, ARID4A, ARID5A, ARIH1, ARL1, ARL14EP, ARL14EPP1, ARL15, ARL2, ARL2-SNX15, ARL2BP, ARL3, ARL6, ARL6IP1, ARL6IP5, ARL6IP6, ARLN, ARMC1, ARMC10, ARMC5, ARMC8, ARMH3, ARMH4, ARPC5, ARPP19,
ARRDC1, ARRDC1-AS1, ARRDC3, ARRDC3-AS1, ARSD, ARSK, ARV1, ASAH1, ASB1, ASB16-AS1, ASB6, ASB7, ASB8, ASCC1, ASCC2, ASH2L, ASL, ASNS, ASNSD1, ASPHD1, ASPSCR1, ASTE1, ASXL1, ATAD1, ATAD2,
ATAD2B, ATAD3A, ATAD3B, ATE1, ATF1, ATF2, ATF3, ATF5, ATF6, ATF6-DT, ATF7IP, ATG101, ATG13, ATG14, ATG16L1, ATG2B, ATG3, ATG4A, ATG4B, ATG4C, ATG5, ATG7, ATG9A, ATIC, ATL2,
ATL3, ATMIN, ATN1, ATOH8, ATOSA, ATP10B, ATP10D, ATP11C, ATP13A1, ATP13A2, ATP13A4, ATP2C1, ATP5F1A, ATP5F1B, ATP5F1D, ATP5MC2, ATP5MC3, ATP5MF, ATP5MF-PTCD1, ATP5PF, ATP5PO, ATP6V0A1, ATP6V0A4, ATP6V0B, ATP6V0D1,
ATP6V0D1-DT, ATP6V0E2, ATP6V1D, ATP6V1E1, ATP6V1F, ATP6V1G2, ATP6V1G2-DDX39B, ATP7A, ATP8A1, ATP8B1, ATP8B1-AS1, ATP9B, ATPAF2, ATR, ATXN1, ATXN2, ATXN2-AS, ATXN2L, ATXN3, ATXN7, ATXN7L1, ATXN7L2, ATXN7L3, AUNIP, AUP1,
AURKA, AURKAIP1, AVEN, AVL9, AXIN2, AZI2, AZIN1, B2M, B3GALNT1, B3GALNT2, B3GALT6, B3GALT9, B3GAT3, B3GNT3, B4GAT1, B4GAT1-DT, B9D1, BABAM1, BABAM2, BACE2, BAG3, BAG5, BAIAP2L1, BAIAP3, BANF1,
BANK1, BANP, BASP1, BATF, BAX, BAZ1B, BAZ2B, BBC3, BBIP1, BBLN, BBOF1, BBS1, BBS10, BBS7, BBS7-DT, BBS9, BCAR1, BCAR3, BCAS2, BCAS3, BCAS4, BCCIP, BCDIN3D, BCKDHA, BCKDHB,
BCKDK, BCL2L1, BCL2L13, BCL2L2, BCL2L2-PABPN1, BCL3, BCL6, BCL6B, BCL9L, BCORL1, BCS1L, BCYRN1, BDH2, BDKRB1, BDNF-AS, BECN1, BEGAIN, BEND6, BET1, BET1L, BFAR, BFSP1, BFSP2, BHLHE41, BICD2,
BICDL2, BIN1, BIRC3, BIRC5, BISPR, BIVM, BLCAP, BLOC1S1, BLOC1S3, BLOC1S5, BLOC1S5-TXNDC5, BLOC1S6, BLVRB, BLZF1, BMF, BMP1, BMP4, BMS1, BMS1P4, BMS1P4-AGAP5, BNIP1, BNIP2, BNIP3, BNIPL, BOC,
BOD1, BOD1L1, BOLA1, BORCS7, BORCS8, BPGM, BPHL, BPNT1, BRAF, BRAP, BRAT1, BRD2, BRD8, BRD9, BRF2, BRI3, BRINP3, BRINP3-DT, BRIP1, BRIX1, BRME1, BRMS1L, BROX, BRPF1, BRPF3,
BRWD1, BRWD3, BSCL2, BSN-DT, BST2, BTBD19, BTBD8, BTBD9, BTC, BTD, BTF3L4, BTG1, BTK, BTN3A2, BTRC, BUB1, BUB1B, BUB3, BUD31, BX284668.6, BYSL, BZW1, BZW2, C10orf143, C10orf88,
C10orf95, C10orf95-AS1, C11orf24, C11orf58, C11orf68, C11orf71, C12orf43, C12orf57, C12orf76, C15orf62, C16orf86, C16orf95-DT, C17orf75, C18orf32, C19orf25, C19orf38, C19orf44, C19orf48P, C19orf53, C19orf81, C1D, C1orf105, C1orf122, C1orf159, C1orf174,
C1orf21, C1orf226, C1orf74, C1QBP, C1QTNF6, C22orf46P, C2CD2L, C2CD3, C2CD4A, C2CD5, C2orf42, C2orf76, C2orf92, C3orf18, C3orf38, C4BPB, C4orf33, C4orf36, C4orf46, C5orf34, C6orf52, C6orf62, C6orf89, C7orf25, C8G,
C8orf33, C8orf44, C8orf76, C9orf43, C9orf72, CA12, CA5BP1, CAB39L, CABIN1, CABLES2, CABP1, CACNA2D4, CACNB3, CACTIN, CACUL1, CAGE1, CALCOCO1, CALCOCO2, CALHM5, CALM1, CALM2, CALM3, CALR3, CAMK2N1, CAMKMT,
CAMLG, CAND1, CANT1, CAP1P2, CAPG, CAPN10, CAPN14, CAPN15, CAPN8, CAPS2, CAPZA1, CAPZA2, CAPZB, CARD10, CARD14, CARD8, CARF, CARHSP1, CARHSP1-DT, CARS1, CARS2, CASKIN2, CASP7, CASTOR1, CASTOR3P,
CASZ1, CATSPERG, CAV2, CBFB, CBLL1, CBR1, CBR3-AS1, CBR4, CBX1, CBX3, CBX4, CBY1, CC2D1A, CC2D2A, CCAR2, CCDC107, CCDC117, CCDC12, CCDC124, CCDC126, CCDC138, CCDC142, CCDC144A, CCDC146, CCDC149,
CCDC15, CCDC150, CCDC157, CCDC159, CCDC163, CCDC167, CCDC174, CCDC18, CCDC183, CCDC191, CCDC192, CCDC194, CCDC22, CCDC25, CCDC28A, CCDC28A-AS1, CCDC30, CCDC38, CCDC43, CCDC47, CCDC59, CCDC61, CCDC7, CCDC71, CCDC77,
CCDC78, CCDC86, CCDC86P2, CCDC88A, CCDC88C, CCDC9, CCDC90B, CCDC91, CCDC97, CCDC9B, CCM2, CCN1, CCN2, CCNA2, CCNB1IP1, CCNC, CCND2, CCND3, CCNDBP1, CCNE2, CCNG2, CCNI, CCNK, CCNL1, CCNT1,
CCNYL7, CCP110, CCPG1, CCSER1, CCT3, CCT4, CCT6A, CCT7, CCT7P2, CCT8, CCZ1, CCZ1P1, CD101-AS1, CD164, CD200R1L, CD24, CD274, CD276, CD2BP2, CD320, CD37, CD55, CD70, CD72, CD99P1,
CDA, CDC123, CDC14A, CDC16, CDC25A, CDC25B, CDC26, CDC40, CDC42BPG, CDC42SE1, CDC45, CDC50A, CDC6, CDC73, CDCA2, CDCA3, CDCA4, CDCA5, CDCA7, CDCA7L, CDH11, CDH13-AS2, CDH17, CDIN1, CDIPT,
CDIPTOSP, CDK11A, CDK11B, CDK12, CDK17, CDK19, CDK4, CDK5, CDK5R1, CDK5RAP1, CDK5RAP2, CDK7, CDK8, CDK9, CDKAL1, CDKL3, CDKL4, CDKN1B, CDKN2AIP, CDKN2C, CDKN2D, CDON, CDS1, CDYL, CDYL-AS1,
CEACAM19, CEACAM7, CEBPZ, CELF1, CELSR1, CELSR3, CEMIP, CEMIP2, CENPF, CENPI, CENPK, CENPL, CENPP, CENPQ, CENPT, CENPU, CENPV, CENPW, CENPX, CEP104, CEP120, CEP128, CEP152, CEP162, CEP170,
CEP170B, CEP19, CEP250, CEP290, CEP350, CEP41, CEP44, CEP55, CEP57, CEP57L1, CEP63, CEP70, CEP78, CEP83, CEP83-DT, CERS6, CERT1, CES2, CFAP107, CFAP119, CFAP20, CFAP210, CFAP276, CFAP298, CFAP298-TCP10L,
CFAP410, CFAP418, CFAP54, CFAP57, CFAP61, CFAP68, CFAP69, CFAP95, CFAP95-DT, CFAP96, CFAP97, CFAP99, CFDP1, CFL1, CFL1P1, CFLAR, CGGBP1, CGRRF1, CHAC1, CHAC2, CHAD, CHCHD2, CHCHD3, CHCHD4, CHCHD5,
CHCHD6, CHD2, CHD3, CHD6, CHD8, CHEK1, CHEK2, CHFR, CHIT1, CHLSN, CHM, CHMP3, CHMP4A, CHMP4B, CHMP4C, CHMP6, CHMP7, CHRAC1, CHRM1-AS1, CHRNA7, CHRNB1, CHRNB4, CHST12, CHSY1, CHTF18,
CHURC1, CHURC1-FNTB, CIAO1, CIAO2A, CIAO2B, CIAO3, CIB4, CIBAR1, CIBAR1-DT, CIC, CIDEC, CIDECP1, CIMAP1B, CIMAP3, CIMIP5, CIPC, CIRBP, CIROZ, CIRSR, CISD2, CISD3, CITED1, CITED2, CKAP5, CKLF,
CKMT2-AS1, CKS2, CLCN3, CLCN7, CLDN14-AS1, CLDN23, CLDND1, CLEC16A, CLEC2D, CLEC4C, CLEC7A, CLHC1, CLIC1, CLIC4, CLIC5, CLINT1, CLIP1, CLIP4, CLN3, CLN6, CLNK, CLNS1A, CLOCK, CLP1, CLPB,
CLPP, CLPTM1L, CLPX, CLRN3, CLTB, CLTC, CLU, CLUH, CLUHP3, CLUL1, CLVS1, CLYBL, CMC1, CMPK1, CMTM4, CMTR1, CMTR2, CNBD2, CNDP2, CNEP1R1, CNGA1, CNIH2, CNIH4, CNN2, CNNM2,
CNOT1, CNOT10, CNOT12, CNOT2, CNOT3, CNOT4, CNOT6, CNOT6L, CNOT7, CNOT8, CNOT9, CNPPD1, CNPY2, CNR1, CNST, CNTD1, COA1, COA3, COA4, COA8, COASY, COG1, COG3, COG4, COG7,
COG8, COIL, COL1A1, COL4A2, COMMD1, COMMD2, COMMD3, COMMD4, COMMD6, COMMD9, COP1, COPA, COPB2, COPB2-DT, COPE, COPG2, COPS2, COPS4, COPS5, COPS7A, COPS7B, COPS8, COPS8-DT, COPZ1, COQ10A,
COQ4, COQ5, COQ7, COQ7-DT, COQ8A, COQ8B, CORO1A, CORO6, CORO7, COX10, COX10-DT, COX11, COX16, COX18, COX19, COX20, COX5A, COX6C, COX7A2L, COX7B, COX7C, COX8A, COXFA4, CP, CPAP,
CPB2-AS1, CPEB2, CPEB3, CPEB4, CPNE8, CPNE9, CPOX, CPSF2, CPSF3, CPVL, CRACR2B, CRADD, CRAMP1, CRAT, CRB3, CRBN, CREB1, CREB3, CREBL2, CREBRF, CRELD2, CREM, CRK, CRKL, CRLF3,
CRNKL1, CROCCP2, CROT, CRTAP, CRTC2, CRYBG1, CRYBG2, CRYZ, CS, CSDE1, CSGALNACT2-DT, CSK, CSNK1A1, CSNK1D, CSNK1E, CSNK1G1, CSNK2A1, CSNK2B, CSPP1, CSRNP2, CSTF1, CSTF2, CSTF2T, CSTF3, CSTF3-DT,
CSTPP1, CTB-30L5.1, CTBP2, CTBS, CTCF, CTDNEP1, CTDP1, CTDSP1, CTDSP2, CTIF, CTNNA1, CTNNA1-AS1, CTNNBIP1, CTNND2, CTNS, CTPS1, CTR9, CTSA, CTSB, CTSD, CTSE, CTSV, CTU1, CTU2, CUEDC1,
CUEDC2, CUL1, CUL2, CUL3, CUL4A, CUX1, CWC22, CWC25, CWC27, CWF19L1, CXCL2, CXCL3, CXCL8, CXXC1, CXXC4, CYB561A3, CYB561D2, CYB5D1, CYB5D2, CYBRD1, CYCS, CYFIP2, CYP1B1-AS1, CYP20A1, CYP2J2,
CYP2R1, CYP39A1, CYP46A1, CYP4B1, CYP4V2, CYREN, CYRIB, CYSRT1, CYSTM1, CYTH1, CYTH2, CZIB, CZIB-DT, DAAM1, DAG1, DAGLA, DAO, DAPK2, DARS2, DAXX, DBI, DBNL, DCAF1, DCAF10, DCAF11,
DCAF12, DCAF13, DCAF17, DCAF7, DCAKD, DCDC1, DCLRE1A, DCLRE1C, DCP1A, DCP1B, DCPH1, DCST2, DCTN2, DCTN3, DCTN4, DCTN5, DCUN1D3, DCXR, DCXR-DT, DDA1, DDAH1, DDB1, DDC, DDIAS, DDIT3,
DDIT4-AS1, DDR1, DDX1, DDX11, DDX11-AS1, DDX17, DDX18, DDX19A, DDX19A-DT, DDX21, DDX23, DDX25, DDX3X, DDX3Y, DDX41, DDX42, DDX43, DDX46, DDX47, DDX49, DDX51, DDX55, DDX56, DDX60L, DEAF1,
DEDD, DEDD2, DEF8, DELE1, DENND1A, DENND3, DENND4A, DENND4B, DENND5B, DENND5B-AS1, DEPDC1-AS1, DEPDC4, DEPDC7, DEPTOR, DERL2, DESI1, DESI2, DET1, DFFA, DFFB, DGAT1, DGCR8, DGKA, DGKH, DGKQ,
DGUOK, DHCR24, DHCR7, DHDDS, DHDH, DHFR, DHFR2, DHH-AS1, DHRS12, DHRS13, DHX15, DHX30, DHX33, DHX36, DHX38, DHX57, DHX8, DIABLO, DIAPH1, DIAPH1-AS1, DIAPH2, DIAPH3, DICER1, DICER1-AS1, DIMT1,
DIP2A, DIRAS2, DIS3L, DIS3L-AS1, DIS3L2, DIXDC1, DLAT, DLG2, DLG3, DLG4, DLG5, DLL3, DLL4, DLST, DLX4, DMAC2, DMAP1, DMC1, DMKN, DMXL1, DMXL2, DNAAF10, DNAAF11, DNAAF19, DNAAF3,
DNAH11, DNAH14, DNAH2, DNAH3, DNAI1, DNAI4, DNAJA2, DNAJA2-DT, DNAJA3, DNAJA4, DNAJB1, DNAJB11, DNAJB12, DNAJB13, DNAJB14, DNAJB4, DNAJB5, DNAJB5-DT, DNAJB9, DNAJC11, DNAJC12, DNAJC14, DNAJC17, DNAJC18, DNAJC19,
DNAJC2, DNAJC24, DNAJC25, DNAJC25-GNG10, DNAJC27, DNAJC27-AS1, DNAJC28, DNAJC5B, DNAJC6, DNAJC8, DNAL1, DNASE1, DNASE1L1, DNLZ, DNM1, DNM1L, DNM2, DNMBP, DNMBP-AS1, DNMT1, DNMT3A, DNMT3B, DNPEP, DNPEP-AS1, DNPH1,
DNTTIP1, DNTTIP2, DOCK4, DOCK5, DOHH, DOK1, DOLPP1, DOT1L, DPAGT1, DPCD, DPF1, DPH2, DPH3, DPH6, DPH6-DT, DPH7, DPM2, DPM3, DPP3, DPP4, DPP9, DPY19L1, DPY19L3, DPY19L3-DT, DPY19L4,
DPY30, DQX1, DR1, DRAM1, DRAP1, DRAXIN, DRC10, DRC12, DRC7, DRC9, DRG2, DSE, DSN1, DST, DSTN, DSTYK, DTD1, DTL, DTNA, DTWD1, DTX1, DTX3L, DTX4, DUS1L, DUS2,
DUS3L, DUSP12, DUSP14, DUSP16, DUSP18, DUSP19, DUSP7, DUT, DUT-AS1, DVL1, DVL3, DXO, DYM, DYNC1I2, DYNC1LI1, DYNC1LI2, DYNC2H1, DYNC2I1, DYNC2I2, DYNC2LI1, DYNLRB1, DYNLRB2, DYNLT1, DYNLT2, DYNLT2B,
DYNLT4, DYRK1A, DYRK2, DZANK1, E2F6, EAPP, EARS2, EBLN3P, EBNA1BP2, ECD, ECE1, ECE2, ECH1, ECI1, ECI2, ECI2-DT, ECM2, ECPAS, ECSIT, EDC3, EDEM1, EDEM2, EDEM3, EDF1, EDN1,
EEA1, EED, EEF1A1P23, EEF1AKMT3, EEF1E1, EEF1G, EEF2K, EEFSEC, EFCAB11, EFCAB14, EFCAB7, EFEMP2, EFHC1, EFHD1, EFNA1, EFNA3, EFNA4, EFNA4-EFNA3, EFTUD2, EGF, EGILA, EGOT, EGR1, EHD1, EHD2,
EHD3, EHD4, EHHADH, EHMT1, EHMT2, EI24, EID1, EID2, EIF1, EIF1AD, EIF1B, EIF2A, EIF2AK2, EIF2AK3, EIF2AK3-DT, EIF2B1, EIF2B4, EIF2D, EIF2S1, EIF2S2, EIF3A, EIF3B, EIF3D, EIF3E, EIF3F,
EIF3G, EIF3H, EIF3M, EIF4A1, EIF4A2, EIF4B, EIF4E, EIF4EBP3, EIF4G1, EIF4G2, EIF4G3, EIF5A, EIF5A2, EIF5B, EIPR1, ELANE, ELAPOR1, ELAPOR2, ELAVL1, ELF1, ELFN1-AS1, ELL3, ELMOD3, ELOC, ELOVL1,
ELOVL6, ELP1, ELP2, ELP3, ELP5, ELP6, EMC1-AS1, EMC2, EMC3, EMC4, EMC7, EME1, EME2, EMG1, EMG1-1, EML1, EML2, EML5, EML6, EMP1, EMSY, EMSY-DT, EMX1, ENAH, ENC1,
ENDOG, ENDOV, ENHO, ENKD1, ENO1, ENOX2, ENPP3, ENSA, ENSG00000064489, ENSG00000100101, ENSG00000105793, ENSG00000115239, ENSG00000119812, ENSG00000120341, ENSG00000120709, ENSG00000124593, ENSG00000125695, ENSG00000139323, ENSG00000140650, ENSG00000141858, ENSG00000144455, ENSG00000144785, ENSG00000152926, ENSG00000158747, ENSG00000159239,
ENSG00000159712, ENSG00000163156, ENSG00000164053, ENSG00000166272, ENSG00000166848, ENSG00000167774, ENSG00000167807, ENSG00000168852, ENSG00000174840, ENSG00000176222, ENSG00000176700, ENSG00000180071, ENSG00000180385, ENSG00000181222, ENSG00000182621, ENSG00000183308, ENSG00000184220, ENSG00000185168, ENSG00000186184, ENSG00000186448, ENSG00000186854, ENSG00000188002, ENSG00000188185, ENSG00000188223, ENSG00000196295,
ENSG00000196605, ENSG00000197099, ENSG00000197182, ENSG00000197536, ENSG00000197912, ENSG00000197943, ENSG00000198106, ENSG00000198948, ENSG00000204055, ENSG00000204060, ENSG00000204422, ENSG00000204860, ENSG00000205361, ENSG00000205622, ENSG00000212127, ENSG00000213250, ENSG00000213406, ENSG00000214289, ENSG00000214439, ENSG00000214900, ENSG00000214999, ENSG00000215067, ENSG00000215154, ENSG00000215734, ENSG00000215878,
ENSG00000216775, ENSG00000218586, ENSG00000219993, ENSG00000220347, ENSG00000223398, ENSG00000223508, ENSG00000223546, ENSG00000223635, ENSG00000223715, ENSG00000223725, ENSG00000223734, ENSG00000223745, ENSG00000223768, ENSG00000223797, ENSG00000224001, ENSG00000224311, ENSG00000224358, ENSG00000224467, ENSG00000224505, ENSG00000224647, ENSG00000224897, ENSG00000225442, ENSG00000225506, ENSG00000225511, ENSG00000225642,
ENSG00000225760, ENSG00000225880, ENSG00000225969, ENSG00000225975, ENSG00000226239, ENSG00000226441, ENSG00000226472, ENSG00000226853, ENSG00000226864, ENSG00000227036, ENSG00000227177, ENSG00000227203, ENSG00000227486, ENSG00000227702, ENSG00000227775, ENSG00000227910, ENSG00000227959, ENSG00000228015, ENSG00000228175, ENSG00000228236, ENSG00000228242, ENSG00000228274, ENSG00000228293, ENSG00000228327, ENSG00000228350,
ENSG00000228481, ENSG00000228624, ENSG00000228903, ENSG00000228917, ENSG00000228918, ENSG00000229155, ENSG00000229291, ENSG00000229388, ENSG00000229473, ENSG00000229582, ENSG00000229715, ENSG00000230098, ENSG00000230118, ENSG00000230124, ENSG00000230138, ENSG00000230185, ENSG00000230216, ENSG00000230400, ENSG00000230555, ENSG00000230658, ENSG00000230695, ENSG00000230866, ENSG00000230992, ENSG00000231154, ENSG00000231170,
ENSG00000231294, ENSG00000231468, ENSG00000231544, ENSG00000231770, ENSG00000231856, ENSG00000232065, ENSG00000232098, ENSG00000232202, ENSG00000232212, ENSG00000232238, ENSG00000232504, ENSG00000232874, ENSG00000232903, ENSG00000233058, ENSG00000233124, ENSG00000233203, ENSG00000233509, ENSG00000233780, ENSG00000233806, ENSG00000234076, ENSG00000234690, ENSG00000235021, ENSG00000235151, ENSG00000235159, ENSG00000235354,
ENSG00000235685, ENSG00000235790, ENSG00000235944, ENSG00000236153, ENSG00000236164, ENSG00000236307, ENSG00000236318, ENSG00000236352, ENSG00000236617, ENSG00000236751, ENSG00000237021, ENSG00000237054, ENSG00000237126, ENSG00000237265, ENSG00000237352, ENSG00000237784, ENSG00000237945, ENSG00000238048, ENSG00000238221, ENSG00000239523, ENSG00000239556, ENSG00000239969, ENSG00000240063, ENSG00000240429, ENSG00000240875,
ENSG00000241143, ENSG00000241932, ENSG00000242911, ENSG00000243300, ENSG00000243501, ENSG00000244036, ENSG00000244513, ENSG00000244573, ENSG00000245281, ENSG00000245322, ENSG00000245552, ENSG00000245694, ENSG00000245750, ENSG00000245904, ENSG00000245958, ENSG00000246250, ENSG00000246263, ENSG00000246560, ENSG00000247199, ENSG00000247324, ENSG00000248092, ENSG00000248101, ENSG00000248161, ENSG00000248275, ENSG00000248503,
ENSG00000248587, ENSG00000248740, ENSG00000248821, ENSG00000248925, ENSG00000249026, ENSG00000249540, ENSG00000249572, ENSG00000249590, ENSG00000249740, ENSG00000249745, ENSG00000249773, ENSG00000249776, ENSG00000249806, ENSG00000250159, ENSG00000250264, ENSG00000250299, ENSG00000250362, ENSG00000250599, ENSG00000250634, ENSG00000251015, ENSG00000251186, ENSG00000251261, ENSG00000251445, ENSG00000251535, ENSG00000251537,
ENSG00000252787, ENSG00000252850, ENSG00000253320, ENSG00000253390, ENSG00000253552, ENSG00000253582, ENSG00000253603, ENSG00000253633, ENSG00000253669, ENSG00000253695, ENSG00000253917, ENSG00000254140, ENSG00000254275, ENSG00000254427, ENSG00000254536, ENSG00000254635, ENSG00000254638, ENSG00000254699, ENSG00000254732, ENSG00000254762, ENSG00000254860, ENSG00000254929, ENSG00000255073, ENSG00000255104, ENSG00000255234,
ENSG00000255339, ENSG00000255427, ENSG00000255439, ENSG00000255507, ENSG00000255508, ENSG00000255552, ENSG00000255568, ENSG00000255606, ENSG00000255663, ENSG00000255965, ENSG00000256030, ENSG00000256100, ENSG00000256164, ENSG00000256206, ENSG00000256377, ENSG00000256500, ENSG00000256566, ENSG00000256594, ENSG00000256632, ENSG00000256646, ENSG00000256825, ENSG00000256861, ENSG00000256966, ENSG00000257052, ENSG00000257155,
ENSG00000257252, ENSG00000257327, ENSG00000257341, ENSG00000257433, ENSG00000257512, ENSG00000257800, ENSG00000257818, ENSG00000257921, ENSG00000258101, ENSG00000258186, ENSG00000258256, ENSG00000258311, ENSG00000258457, ENSG00000258465, ENSG00000258633, ENSG00000258674, ENSG00000258689, ENSG00000258704, ENSG00000258790, ENSG00000258897, ENSG00000258924, ENSG00000258957, ENSG00000258999, ENSG00000259053, ENSG00000259054,
ENSG00000259059, ENSG00000259132, ENSG00000259155, ENSG00000259164, ENSG00000259215, ENSG00000259242, ENSG00000259301, ENSG00000259349, ENSG00000259441, ENSG00000259467, ENSG00000259498, ENSG00000259522, ENSG00000259562, ENSG00000259577, ENSG00000259685, ENSG00000259692, ENSG00000259700, ENSG00000259867, ENSG00000259943, ENSG00000259983, ENSG00000260101, ENSG00000260156, ENSG00000260173, ENSG00000260213, ENSG00000260219
